Organism: Pseudomonas aeruginosa PAO1
Source: Gene Ontology annotations
Aspect: molecular function
Evidence codes: IBA biological aspect of ancestor; IEA electronic annotation

Genes annotated directly (1):
- fahA: enables, IEA; IBA

GO term: fumarylacetoacetase activity
Catalysis of the reaction: 4-fumarylacetoacetate + H2O = acetoacetate + fumarate + H+.
Identifier: GO:0004334
Parent terms: is a hydrolase activity, acting on carbon-carbon bonds, in ketonic substances
